peptide secretion
Mus musculus, Gene Ontology annotations

The controlled release of a peptide from a cell or a tissue.

Identifier: GO:0002790
Parent terms: is a peptide transport; is a secretion
Child terms with annotated genes: antimicrobial peptide secretion (1); peptide hormone secretion (85)
Aspect: biological process
Evidence codes: IMP mutant phenotype

Genes annotated directly (3):
- Trpv1 (transient receptor potential cation channel, subfamily V, member 1): acts upstream of or within, IMP PMID:18172555
- Cwh43 (cell wall biogenesis 43 C-terminal homolog): acts upstream of or within, IMP PMID:34380733
- Abca1 (ATP-binding cassette, sub-family A member 1): acts upstream of or within, IMP PMID:15269218

Further genes annotated to more specific terms (86):
Snord35a, Ecrg4, Adcyap1, Hnf1b, Fshr, Snap25, Cplx1, Tacr2, Cckar, Npff, Cyb5r4, Ildr2, Snapin, Gpr119, Pdx1, Fshb, Smad2, Slc18a2, Ube2q1, Ffar1, Raf1, Il6, Rims2, Slc16a10, Fam3b,
Mc4r, Edn3, Il1rn, Fkbp1b, Cdk16, Aqp1, Rbm4, Acvr2b, Dio2, Snord33, Stx1a, Dgat1, Stxbp3, Hmga1, Mafa, Vip, Anxa1, Lep, Ptprn, Selenot, Rab3a, Prkaca, Smpd3, Cplx3, Snord32a,
Cpe, Hnf1a, Rapgef4, Rab1a, Slc30a8, Agt, Mmp7, Trpv4, Glp1r, Rab11fip5, Rab11fip2, Ghsr, Snx19, Jagn1, Ghrh, Htt, Edn1, Park7, Ptprn2, Syt13, Fam3a, Syt4, Rab11b, Slc16a2, Cga,
Pclo, Snord34, Vgf, Ffar4, Myo5a, Exoc3l, Cacna1c, Cartpt, Neurod1, Ccdc186, Syt7
